Gene list: FAM117B
Species: Homo sapiens
Database: Harmonizome dataset Pathway Commons Protein-Protein Interactions
Description: family with sequence similarity 117, member B.  (NCBI Entrez Gene Database, 150864)
Link: http://www.ncbi.nlm.nih.gov/gene/150864
Set type: interacting protein
Association: protein-protein associations from low-throughput or high-throughput protein-protein interaction data
Measurement: association by data aggregation

Genes (357):
ABCA1 ABCA9 ABCB1 ABCD3 ABRA ACACA ACACB ACTC1 ADAMTS20 ADNP AGK AGPAT1 AHNAK AHNAK2 AIFM2 AJAP1 AKAP11 ALPK3 ANLN AP4B1 ARFGAP1 ARG1 ARID4B ARID5B ATAD3B
ATM ATP5F1C ATP5PO ATP6V1D BAHCC1 BICRA BMAL1 BPTF BRD10 BRWD1 BUB1 C4A CACNA1G CALCOCO2 CALD1 CAVIN3 CBFB CCDC8 CCM2L CCNA2 CDC26 CDC42EP1 CDK5RAP2 CDKN2A CDV3
CENPV CEP170 CEP55 CFAP91 CFL1 CHAF1B CKAP4 CLEC11A CLSTN1 CNOT11 CNOT4 CNTN5 CPSF2 CREBBP CROCC CSF1 CSMD2 CTBP1 CTBP2 CTR9 CYBA CYP2U1 DACT1 DCAF7 DDB1
DDX24 DDX47 DDX51 DENND3 DENND6B DHX58 DIP2B DIRAS2 DNAH8 DNAJB12 DPM1 DUSP15 DYNC1LI1 DYNLL1 DYNLL2 DYNLRB1 DYRK1A DYRK1B EHHADH ELAVL1 ELFN1 ENAH EP300 EP400 EPC1
ERBIN ERP44 ETV3 ETV6 EXOSC1 FAF2 FAM117A FAM53C FANCM FASTKD1 FERMT3 FLNA FN1 FNTA FNTB FOSL2 FOXC2 FOXK1 FRMD6 FRMPD4 FZD10 FZR1 GABRR1 GEMIN5 GFPT1
GLCCI1 GPR158 GSK3B GTF3C4 H1-1 H2AC4 H2AZ1 H2BC14 H3-3A HADHB HCFC2 HIRA HK1 HNRNPC HOXA10 HOXB5 HSD17B4 HSPB1 IGF2BP2 IL16 IL1B IMMT INSM1 ITGAL JUN
KALRN KANK2 KARS1 KAT8 KCNG3 KEAP1 KIAA0232 KIAA0319 KIF12 KIF20B KLF10 KMT2A LBX2 LCN12 LGALS1 LGALS7B LIMS1 LOX LRP1B LUZP1 LZTS2 MAGEB10 MAGI1 MAP1A MAP3K1
MAP3K5 MAP3K7 MAP7D1 MAST4 MATN4 MAX MCF2L2 MCM4 MCTP2 MED12L MFHAS1 MIB1 MIDEAS MRGBP MRPL14 MRTFA MSL3 MTRF1 MUC3A MUC5AC MYC MYO18A MYO1D NAIP NAV3
NCOR1 NCOR2 NEDD1 NFIL3 NOMO2 NPC1L1 NPR1 NPTX2 NRDC NUP98 OBSCN OPHN1 OTUD4 PADI2 PALD1 PCBP2 PDHA2 PDLIM4 PDS5B PFDN2 PGD PHF20 PHF6 PITX2 PKM
PLA2G4A PLEKHH1 PLOD2 PML POLG POLR3A POP4 PPA2 PPIP5K2 PPP1R3F PPP2R3B PREX2 PRG4 PRKACA PRKAR1A PRKAR1B PRR11 PRRC2A PSMA3 PSMC1 PSMD2 PTBP1 PTGES3 QPCTL RAB11FIP5
RAD50 RAG1 RALGAPA1 RB1 RBFA RBFOX2 RBL1 RBL2 RBM10 RBM39 RFX7 RIMS2 RNF169 RPL26L1 RPP30 RPRD2 RPS16 RPS2 RPS21 RPS27L RRM1 RRP1B RUNX1 RUNX2 SACS
SAMD9L SBNO2 SDF4 SDHA SEC11C SERPINH1 SETX SFN SGO2 SH3RF1 SHANK2 SHE SIPA1L1 SIPA1L2 SIPA1L3 SKI SLC25A10 SMARCA5 SMC6 SMTN SMYD4 SNRPD2 SNRPF SNX19 SPATA31H1
SQOR ST6GALNAC6 SUCLG1 SUCLG2 SYNE1 TAF2 TBL2 TDG TECR TENM2 TEX2 TMEM131L TMPRSS11A TNFRSF18 TNPO1 TNR TNS2 TPH1 TPP1 TRABD2A TRAK1 TRAP1 TROAP TRPM1 TRRAP
TUBA4A TUBB3 TUBB6 TUFM TXN UBA1 UBA52 UBTF UQCRFS1 USP10 USP11 USP36 USP48 WDFY3 WDR6 WIPF1 XKRX XYLT1 YAF2 ZBTB18 ZBTB40 ZC3H18 ZC3H7B ZFHX3 ZNF106
ZNF354B ZNF516 ZNF541 ZNF586 ZNF703 ZNF740 ZZEF1
